lipoprotein lipase activator activity
Gallus gallus, Gene Ontology annotations

Binds to and increases the activity of a lipoprotein lipase, an enzyme that catalyzes of the hydrolysis of a lipid within a lipoprotein.

Identifier: GO:0060230
Parent terms: is a lipase activator activity
Aspect: molecular function
Evidence codes: IEA electronic annotation

Genes annotated directly (1):
- APOA5 (apolipoprotein A5): enables, IEA
